response to misfolded protein (GO:0051788)
Caenorhabditis elegans, WormEnrichr library GO Biological Process AutoRIF Predicted zscore

Set type: genes predicted for the term from their co-expression with genes already linked to it

Genes (200):
tbp-1, M03D4.5, F54B3.1, mtk-1, Y60A3A.11, pos-1, sftb-1, cbp-1, set-16, ubr-5, T16G12.6, smk-1, tbx-36, gei-8, lin-49, cdk-5, ipla-6, apr-1, npp-21, B0205.1, lsd-1, F20H11.1, hsr-9, F25H2.12, spn-4,
tftc-1, rpb-2, ttc-17, sax-2, patr-1, sur-2, supr-1, gldr-2, T07F8.1, zipt-11, ztf-8, K03B4.1, zer-1, bltp-2, apc-17, wdr-83, swsn-7, F31B9.3, efk-1, R09F10.3, daf-1, ddx-17, pqe-1, nfi-1, fsn-1,
mex-6, let-765, Y45F3A.9, mstr-1, prp-8, C50F2.2, metl-9, lin-59, trr-1, fbxa-206, rpi-2, mett-10, csb-1, snx-27, let-363, npr-14, cam-1, acl-11, vab-1, R107.5, fnip-2, lst-6, F33G12.3, nhr-71, rgr-1,
rec-1, znf-236, spr-5, plx-1, ekl-5, athp-2, Y105C5A.2, gei-17, eri-1, W05H9.2, F30A10.3, usp-46, gtf-2E1, dnj-5, lrp-2, mcd-1, ikke-1, C41D11.3, rbr-2, F48A11.4, T24B8.7, Y105C5A.21, tbc-13, tmem-131, gfl-1,
bath-30, rig-4, pdtf-1, aph-1, kin-18, hrdl-1, sdc-3, mtm-6, T26A5.6, melo-1, W02D7.5, xpo-1, R11D1.1, F09E5.12, T04C9.1, cpna-3, pole-1, rme-6, Y79H2A.3, baz-2, osm-3, tsp-12, Y57A10A.8, C55B6.1, C17H11.2,
dip-2, daf-4, meg-2, unc-40, npp-10, Y47H9C.9, trcs-2, ZK524.4, Y38C1BA.1, dpy-21, nhr-20, dpy-28, ced-4, T28B11.1, dvc-1, mes-1, nhr-4, B0511.12, dcap-2, dnj-8, nra-1, AC3.9, npp-8, mcm-7, gon-4,
Y41E3.1, ints-3, wnk-1, gldi-3, cfp-1, smc-3, mml-1, bath-42, trpp-9, depd-5, gro-1, taf-1, set-3, mtm-3, ari-2, Y50D4C.6, dmd-9, Y24F12A.1, mig-38, zyg-11, npp-3, hpo-39, R05D3.12, catp-8, ama-1,
tra-2, cls-3, ssl-1, wdfy-3, jmjd-2, snpc-1.4, nurf-1, brf-1, ten-1, T09B9.1, aap-1, mes-4, vamp-7, ZC53.1, C05C10.5, lag-1, rbbp-5, arrd-28, amx-1, attf-5, tol-1, Y57G11C.18, vps-16, F25B4.3, tbc-10
